Structure: leg disc ventral compartment
Species: Drosophila melanogaster
Database: Alliance of Genome Resources curated wild-type expression
Description: The ventral compartment of the leg disc.
Identifier: FBbt:00111539
Synonyms: ventral thoracic disc ventral compartment
Parent terms: is a imaginal disc ventral compartment; part of leg disc

Genes expressed here (2):
- fz3 (frizzled 3): (late third instar larval stage, in situ reporter) PMID:10498678; (late third instar larval stage, RNA in situ) PMID:10498678
- wg (wingless): (third instar larval stage, in situ reporter) PMID:26542023
